microRNA set: UUGUGAC
Species: Homo sapiens
Database: miEAA, miRBase Seed family mature

microRNAs (1):
hsa-miR-758-3p
